# PD089384

Organism: Homo sapiens
Source: Probes & Drugs

Targets (4):
- SLC6A2 (solute carrier family 6 member 2): cellular pActivity 7.58
- SLC6A3 (solute carrier family 6 member 3): cellular pActivity 5.46
- KCNH2 (potassium voltage-gated channel subfamily H member 2): biochemical pActivity 5.08
- SLC6A4 (solute carrier family 6 member 4): cellular pActivity 7.92
